Gene list: Melanosis
Species: Homo sapiens
Database: Enrichr library GeDiPNet 2023
Set type: genes associated with a disease
Resource: http://gedipnet.bicnirrh.res.in/

Genes (12):
- TYR (tyrosinase)
- BNC2 (basonuclin zinc finger protein 2)
- EIF6 (eukaryotic translation initiation factor 6)
- FANCA (FA complementation group A)
- PPARGC1B (PPARG coactivator 1 beta)
- SPATA33 (spermatogenesis associated 33)
- SLC45A2 (solute carrier family 45 member 2)
- KITLG (KIT ligand)
- IRF4 (interferon regulatory factor 4)
- MC1R (melanocortin 1 receptor)
- ALDH2 (aldehyde dehydrogenase 2 family member)
- HSPA12A (heat shock protein family A (Hsp70) member 12A)
